# phosphatidylethanolamine catabolic process

Organism: Sus scrofa
Source: Gene Ontology annotations
Aspect: biological process
Evidence codes: IEA electronic annotation

The chemical reactions and pathways resulting in the breakdown of phosphatidylethanolamine, any of a class of glycerophospholipids in which a phosphatidyl group is esterified to the hydroxyl group of ethanolamine.

Genes annotated directly (2):
- PLA2G15 (phospholipase A2 group XV): involved in, IEA
- PNPLA8 (patatin like phospholipase domain containing 8): involved in, IEA

Identifier: GO:0046338
Synonyms: phosphatidylethanolamine breakdown; phosphatidylethanolamine catabolism; phosphatidylethanolamine degradation
Parent terms: is a phosphatidylethanolamine metabolic process; is a glycerophospholipid catabolic process
